# PD081765

Organism: Homo sapiens
Source: Probes & Drugs

Targets (4):
- TTK (TTK protein kinase): biochemical pActivity 8.32
- AURKB (aurora kinase B): biochemical pActivity 6.01
- CYP3A4 (cytochrome P450 family 3 subfamily A member 4): biochemical pActivity 6.62
- INCENP (inner centromere protein): biochemical pActivity 6.01
